Organism: Sus scrofa
Source: Gene Ontology annotations
Aspect: molecular function
Evidence codes: IBA biological aspect of ancestor; IEA electronic annotation

Genes annotated directly: enables, IEA; IBA (23):
KIF12, KIF24, F1SBY7, KIF20B, KIF15, KIF21A, KIF2B, KIF20A, KIF3C, KIF27, KIF22, KIF2A, KIF9, KIF2C, KIF4A, KIF23, KIF7, KIF3B, KIF21B, KIFC1, KIF19, KIF3A, LOC110259833

Genes annotated directly: enables, IEA (24):
- A0A287AYW1
- A0A8W4FML5
- CENPE (centromere protein E)
- DNAH5 (dynein axonemal heavy chain 5)
- DNAI2 (dynein axonemal intermediate chain 2)
- KIF11 (kinesin family member 11)
- KIF13A (kinesin family member 13A)
- KIF13B (kinesin family member 13B)
- KIF14 (kinesin family member 14)
- KIF16B (kinesin family member 16B)
- KIF17 (kinesin family member 17)
- KIF18A (kinesin family member 18A)
- KIF18B (kinesin family member 18B)
- KIF1A (kinesin family member 1A)
- KIF1B (kinesin family member 1B)
- KIF1C (kinesin family member 1C)
- KIF26A (kinesin family member 26A)
- KIF26B (kinesin family member 26B)
- KIF5A (kinesin family member 5A)
- KIF5B (kinesin family member 5B)
- KIF5C (kinesin family member 5C)
- KIF6 (kinesin family member 6)
- KIFC2 (kinesin family member C2)
- KIFC3 (kinesin family member C3)

Further genes annotated to more specific terms (14):
- DYNC1H1 (dynein cytoplasmic 1 heavy chain 1)
- DNAH10 (dynein axonemal heavy chain 10)
- DYNC2H1 (dynein cytoplasmic 2 heavy chain 1)
- DNAH1 (dynein axonemal heavy chain 1)
- DNAH9 (dynein axonemal heavy chain 9)
- DNAH12 (dynein axonemal heavy chain 12)
- DNAH11 (dynein axonemal heavy chain 11)
- DNAH17 (dynein axonemal heavy chain 17)
- DNAH14 (dynein axonemal heavy chain 14)
- DNAH2 (dynein axonemal heavy chain 2)
- DNAH7 (dynein axonemal heavy chain 7)
- DNAH6 (dynein axonemal heavy chain 6)
- DNAH8 (dynein axonemal heavy chain 8)
- DNAH3 (dynein axonemal heavy chain 3)

GO term: microtubule motor activity
A motor activity that generates movement along a microtubule, driven by ATP hydrolysis.
Identifier: GO:0003777
Synonyms: ATP-dependent microtubule motor activity
Parent terms: is a cytoskeletal motor activity; is a polypeptide conformation or assembly isomerase activity; is a ATP-dependent activity
Child terms with annotated genes: minus-end-directed microtubule motor activity (15); plus-end-directed microtubule motor activity (16)
